Organism: Mus musculus
Source: Gene Ontology annotations
Aspect: biological process
Evidence codes: IBA biological aspect of ancestor; IDA direct assay; IEA electronic annotation; IGI genetic interaction; IMP mutant phenotype; ISO sequence orthology; ISS sequence or structural similarity

Genes annotated directly (9):
- Atp1a2 (ATPase, Na+/K+ transporting, alpha 2 polypeptide): acts upstream of or within, IGI with Atp1a3 PMID:33544780
- Atp1a3 (ATPase, Na+/K+ transporting, alpha 3 polypeptide): acts upstream of or within, IGI with Atp1a2 PMID:33544780; IMP PMID:33544780
- Clstn3 (calsyntenin 3): involved in, IDA PMID:33672967; ISO
- Ero1a (endoplasmic reticulum oxidoreductase 1 alpha): acts upstream of or within, IMP PMID:28106121
- Gclc (glutamate-cysteine ligase, catalytic subunit): acts upstream of or within, IMP (occurs in liver) PMID:11118286
- Gsto1 (glutathione S-transferase omega 1): involved in, ISS; IBA; IEA; ISO
- Gsto2 (glutathione S-transferase omega 2): involved in, ISS; IBA; IEA; ISO
- Selenon (selenoprotein N): acts upstream of or within, IMP PMID:28106121
- Slc23a2 (solute carrier family 23 (nucleobase transporters), member 2): involved in, ISO; IEA

Further genes annotated to more specific terms (3):
Akr1a1, Gulo, Rgn

GO term: L-ascorbic acid metabolic process
The chemical reactions and pathways involving L-ascorbic acid, (2R)-2-[(1S)-1,2-dihydroxyethyl]-4-hydroxy-5-oxo-2,5-dihydrofuran-3-olate; L-ascorbic acid is vitamin C and has co-factor and anti-oxidant activities in many species.
Identifier: GO:0019852
Synonyms: ascorbate metabolic process; ascorbate metabolism; L-ascorbic acid metabolism; vitamin C metabolic process; vitamin C metabolism
Parent terms: is a monosaccharide metabolic process; is a carboxylic acid metabolic process; is a lactone metabolic process
Child terms with annotated genes: L-ascorbic acid biosynthetic process (4)
